Organism: Homo sapiens
Source: KEA3, STRING.bind library
Content: physical partners from STRING

Interacting proteins (40):
- A1BG-AS1 (A1BG antisense RNA 1)
- ANKRD6 (ankyrin repeat domain 6)
- BIRC6 (baculoviral IAP repeat containing 6)
- CASK (calcium/calmodulin dependent serine protein kinase)
- CD44 (CD44 molecule (IN blood group))
- CDC42 (cell division cycle 42)
- DAAM1 (dishevelled associated activator of morphogenesis 1)
- DAAM2 (dishevelled associated activator of morphogenesis 2)
- DLG4 (discs large MAGUK scaffold protein 4)
- DLG5 (discs large MAGUK scaffold protein 5)
- DVL1 (dishevelled segment polarity protein 1)
- DVL2 (dishevelled segment polarity protein 2)
- DVL3 (dishevelled segment polarity protein 3)
- FMNL1 (formin like 1)
- FZD1 (frizzled class receptor 1)
- FZD2 (frizzled class receptor 2)
- FZD7 (frizzled class receptor 7)
- GRID2IP (Grid2 interacting protein)
- IGDCC3 (immunoglobulin superfamily DCC subclass member 3)
- KIF14 (kinesin family member 14)
- KIF16B (kinesin family member 16B)
- LNX1 (ligand of numb-protein X 1)
- LZTFL1 (leucine zipper transcription factor like 1)
- MAGI3 (membrane associated guanylate kinase, WW and PDZ domain containing 3)
- PATJ (PATJ crumbs cell polarity complex component)
- PDZD2 (PDZ domain containing 2)
- PRICKLE1 (prickle planar cell polarity protein 1)
- PRICKLE2 (prickle planar cell polarity protein 2)
- PRICKLE3 (prickle planar cell polarity protein 3)
- PRKDC (protein kinase, DNA-activated, catalytic subunit)
- RAC1 (Rac family small GTPase 1)
- RAC2 (Rac family small GTPase 2)
- RAC3 (Rac family small GTPase 3)
- RHOA (ras homolog family member A)
- RHOB (ras homolog family member B)
- RHOC (ras homolog family member C)
- ROCK1 (Rho associated coiled-coil containing protein kinase 1)
- SGK3 (serum/glucocorticoid regulated kinase family member 3)
- SORL1 (sortilin related receptor 1)
- STAU1 (staufen double-stranded RNA binding protein 1)

Kinase: ROCK2 (Rho associated coiled-coil containing protein kinase 2)
